Organism: Mus musculus
Source: miEAA, miRWalk GO mature

microRNAs (7):
- mmu-miR-124-3p
- mmu-miR-133a-3p
- mmu-miR-1a-3p
- mmu-miR-30a-5p
- mmu-miR-340-5p
- mmu-miR-503-5p
- mmu-miR-9-5p

microRNA set: GO0061029 eyelid development in camera type eye
